Gene list: LINC01630
Species: Homo sapiens
Database: Enrichr library lncHUB lncRNA Co-Expression
Set type: genes whose expression correlates most with the named gene across public RNA-seq samples
Resource: https://amp.pharm.mssm.edu/lnchub/

Genes (100):
ABCA2, ALDOC, AMER2, ANKS1B, APC2, B3GAT1, BAALC, CARNS1, CCDC192, CLASP2, CLDN11, CLDND1, CMTM5, CNDP1, CNP, CNTF, CNTN2, CNTNAP4, CPNE5, CTNND2, DBNDD2, DCLK2, DNAJC6, DPP10, DPYSL2,
ELAVL3, EPHB1, ERMN, FAM131B, FAM181B, FEZ1, FREM3, FRMD5, FRMPD3, GAP43, GDF1, GFAP, GPM6B, GPR62, GPRC5B, GRM3, HAPLN2, HEPACAM, HEPN1, IQCJ-SCHIP1, KCNJ10, KCNJ9, KLHL32, LCT, LDHAL6A,
LMTK1, MAG, MAP6D1, MBP, MIR9-1HG, MOBP, MOG, MTURN, NCAM1, NKAIN2, NLGN3, OPALIN, OR9Q1, PAQR6, PEA15, PHLPP1, PLEKHB1, PLP1, PMP2, PPP2R2B, PRR18, PURG, QKI, RAB33A, RHBDL3,
SCHIP1, SCRG1, SEC14L5, SEPTIN4, SIRT2, SLAIN1, SLC5A11, SLCO1A2, STIM2, STMN4, STRIP1, SYS1-DBNDD2, SYT11, TIMP4, TMEM144, TMEM235, TMPO, TPPP, TRIM9, TTBK1, TTYH2, UGT8, VXN, ZNF488, ZNF536
